Relations of Homo sapiens EFCAB11 in curated interaction databases, through Pathway Commons

EFCAB11 interacts with AKR1B1 (IntAct/BioGRID) [PMID 32296183]; BLK (BioGRID) [PMID 33961781]; CASK (BioGRID) [PMID 33961781]; CETN1 (IntAct/BioGRID) [PMID 28514442, 33961781]; CETN2 (BioGRID) [PMID 33961781]; CETN3 (BioGRID) [PMID 33961781]; CFTR (IntAct) [PMID 35156780]; DLG1 (BioGRID) [PMID 33961781]; MOV10 (BioGRID) [PMID 22658674]; MPP7 (BioGRID) [PMID 33961781]; MSRA (IntAct/BioGRID) [PMID 32296183]; NXF1 (BioGRID) [PMID 22658674]; SFI1 (BioGRID) [PMID 33961781]; UBB (BioGRID) [PMID 33961781]; UBR3 (BioGRID) [PMID 33961781].